Organism: Sus scrofa
Source: Gene Ontology annotations
Aspect: cellular component
Evidence codes: IBA biological aspect of ancestor; IEA electronic annotation

Genes annotated directly (2):
- CDK7 (cyclin dependent kinase 7): part of, IEA
- CCNH (cyclin H): part of, IEA; IBA

GO term: transcription factor TFIIK complex
A transcription factor complex that forms part of the holo TFIIH complex. In Saccharomyces/human, TFIIK contains Ccl1p/Cyclin H, Tfb3p/MAT1 and Kin28p/CDK7.
Identifier: GO:0070985
Synonyms: TFIIK complex
Parent terms: is a RNA polymerase II transcription regulator complex; part of transcription factor TFIIH holo complex
